# Graves Disease

Organism: Homo sapiens
Source: miEAA, HMDD precursor

microRNAs (10):
hsa-let-7b hsa-mir-146a hsa-mir-154 hsa-mir-183 hsa-mir-197 hsa-mir-22 hsa-mir-346 hsa-mir-376b hsa-mir-431 hsa-mir-660
